Organism: Homo sapiens
Source: Enrichr library Rummagene kinases
Set type: gene sets mined from supplementary tables of open-access papers
Resource: https://rummagene.com/

Genes (134):
- ABLIM1 (actin binding LIM protein 1)
- ACSM3 (acyl-CoA synthetase medium chain family member 3)
- ACTA1 (actin alpha 1, skeletal muscle)
- AFF2 (ALF transcription elongation factor 2)
- AFF3 (ALF transcription elongation factor 3)
- AGMO (alkylglycerol monooxygenase)
- AKT3 (AKT serine/threonine kinase 3)
- ALDH6A1 (aldehyde dehydrogenase 6 family member A1)
- ANKRD29 (ankyrin repeat domain 29)
- APBB2 (amyloid beta precursor protein binding family B member 2)
- ARHGAP10 (Rho GTPase activating protein 10)
- ARHGAP26 (Rho GTPase activating protein 26)
- ARHGEF26 (Rho guanine nucleotide exchange factor 26)
- ARL15 (ARF like GTPase 15)
- ARRDC2 (arrestin domain containing 2)
- ART4 (ADP-ribosyltransferase 4 (inactive) (Dombrock blood group))
- ASAP1 (ArfGAP with SH3 domain, ankyrin repeat and PH domain 1)
- ASAP2 (ArfGAP with SH3 domain, ankyrin repeat and PH domain 2)
- ATOSA (atos homolog A)
- ATP10A (ATPase phospholipid transporting 10A (putative))
- ATP10D (ATPase phospholipid transporting 10D (putative))
- BMP6 (bone morphogenetic protein 6)
- CARMIL1 (capping protein regulator and myosin 1 linker 1)
- CCDC117 (coiled-coil domain containing 117)
- CCN2 (cellular communication network factor 2)
- CCND3 (cyclin D3)
- CDH2 (cadherin 2)
- CDH20 (cadherin 20)
- CERS6 (ceramide synthase 6)
- CHST7 (carbohydrate sulfotransferase 7)
- CLCN5 (Cl-/H+ antiporter 5)
- COL4A1 (collagen type IV alpha 1 chain)
- COL8A1 (collagen type VIII alpha 1 chain)
- COLEC12 (collectin subfamily member 12)
- CORIN (corin, serine peptidase)
- CTDSPL (CTD small phosphatase like)
- CYP19A1 (cytochrome P450 family 19 subfamily A member 1)
- DAPK1 (death associated protein kinase 1)
- DDAH1 (dimethylarginine dimethylaminohydrolase 1)
- DOCK5 (dedicator of cytokinesis 5)
- DOCK9 (dedicator of cytokinesis 9)
- ELN (elastin)
- ENOX2 (ecto-NOX disulfide-thiol exchanger 2)
- EXT1 (exostosin glycosyltransferase 1)
- FGD4 (FYVE, RhoGEF and PH domain containing 4)
- FHL1 (four and a half LIM domains 1)
- FIGN (fidgetin, microtubule severing factor)
- FKBP5 (FKBP prolyl isomerase 5)
- FOXO3 (forkhead box O3)
- FRZB (frizzled related protein)
- GALNT15 (polypeptide N-acetylgalactosaminyltransferase 15)
- GLDN (gliomedin)
- GLYAT (glycine-N-acyltransferase)
- GPM6B (glycoprotein M6B)
- GPR137B (G protein-coupled receptor 137B)
- GRB10 (growth factor receptor bound protein 10)
- HTR4 (5-hydroxytryptamine receptor 4)
- HTR7 (5-hydroxytryptamine receptor 7)
- ICA1L (islet cell autoantigen 1 like)
- IGFBP3 (insulin like growth factor binding protein 3)
- IL16 (interleukin 16)
- IRS1 (insulin receptor substrate 1)
- IRS2 (insulin receptor substrate 2)
- ITGA1 (integrin subunit alpha 1)
- KALRN (kalirin RhoGEF kinase)
- KIF13B (kinesin family member 13B)
- LAMB1 (laminin subunit beta 1)
- LDLRAD4 (low density lipoprotein receptor class A domain containing 4)
- LPL (lipoprotein lipase)
- LRRC17 (leucine rich repeat containing 17)
- LTBP2 (latent transforming growth factor beta binding protein 2)
- MAMDC2 (MAM domain containing 2)
- MAP2 (microtubule associated protein 2)
- MB (myoglobin)
- MED13L (mediator complex subunit 13L)
- MEGF6 (multiple EGF like domains 6)
- MFAP5 (microfibril associated protein 5)
- MICAL2 (microtubule associated monooxygenase, calponin and LIM domain containing 2)
- MOB3B (MOB kinase activator 3B)
- MTSS1 (MTSS I-BAR domain containing 1)
- MTUS1 (microtubule associated scaffold protein 1)
- MUSK (muscle associated receptor tyrosine kinase)
- NAV2 (neuron navigator 2)
- NOX4 (NADPH oxidase 4)
- NPPB (natriuretic peptide B)
- NRXN3 (neurexin 3)
- PCOLCE2 (procollagen C-endopeptidase enhancer 2)
- PCSK6 (proprotein convertase subtilisin/kexin type 6)
- PDK4 (pyruvate dehydrogenase kinase 4)
- PDZD2 (PDZ domain containing 2)
- PDZRN4 (PDZ domain containing ring finger 4)
- PINK1 (PTEN induced kinase 1)
- PLSCR4 (phospholipid scramblase 4)
- PLXDC2 (plexin domain containing 2)
- PPM1B (protein phosphatase, Mg2+/Mn2+ dependent 1B)
- PPP1CB (protein phosphatase 1 catalytic subunit beta)
- PRELP (proline and arginine rich end leucine rich repeat protein)
- PRR16 (proline rich 16)
- PTPN13 (protein tyrosine phosphatase non-receptor type 13)
- PTPRG (protein tyrosine phosphatase receptor type G)
- RAB8B (RAB8B, member RAS oncogene family)
- RAPGEF2 (Rap guanine nucleotide exchange factor 2)
- RAPGEF5 (Rap guanine nucleotide exchange factor 5)
- RASAL2 (RAS protein activator like 2)
- RGS11 (regulator of G protein signaling 11)
- RPGR (retinitis pigmentosa GTPase regulator)
- RYR3 (ryanodine receptor 3)
- SEPTIN11 (septin 11)
- SESN3 (sestrin 3)
- SGIP1 (SH3GL interacting endocytic adaptor 1)
- SHROOM3 (shroom family member 3)
- SLC25A45 (solute carrier family 25 member 45)
- SLC28A2 (solute carrier family 28 member 2)
- SLC44A1 (solute carrier family 44 member 1)
- SLC44A5 (solute carrier family 44 member 5)
- SNCAIP (synuclein alpha interacting protein)
- SORBS1 (sorbin and SH3 domain containing 1)
- SORT1 (sortilin 1)
- SPRED2 (sprouty related EVH1 domain containing 2)
- STK17B (serine/threonine kinase 17b)
- STOML2 (stomatin like 2)
- SULF1 (sulfatase 1)
- SVEP1 (sushi, von Willebrand factor type A, EGF and pentraxin domain containing 1)
- TMEM132C (transmembrane protein 132C)
- TPD52L1 (TPD52 like 1)
- TPRN (taperin)
- TSC22D3 (TSC22 domain family member 3)
- TTLL3 (tubulin tyrosine ligase like 3)
- USP53 (ubiquitin specific peptidase 53)
- VGLL3 (vestigial like family member 3)
- WNK3 (WNK lysine deficient protein kinase 3)
- ZBTB16 (zinc finger and BTB domain containing 16)
- ZNF438 (zinc finger protein 438)
- ZSCAN20 (zinc finger and SCAN domain containing 20)

Gene list: PMC9528698-NIHMS1835045-supplement-Supp Table 21 12.xlsx-TTN control-Gene TTN
Study: PMC9528698
